Transcription factor: ERG (ETS transcription factor ERG)
Species: Homo sapiens
Database: ChEA3 tissue library, circulatory
Content: genes co-expressed with the factor in samples of this tissue

Co-expressed genes (300):
FGD5, PRXL2A, PECAM1, CLEC14A, SNCA, HHEX, SHE, ECSCR, PALMD, MTUS1, HOXA9, TAL1, TIE1, MANSC1, FRMD4B, TIPE1, BMX, MAML3, CAVIN2, RAB15, CTBP2, EXOC6, ZNF521, HTR1B, CYRIA,
RHOJ, SHROOM2, CDH5, BEND7, PRICKLE1, BMP6, CCNJ, ARAP3, MAP3K3, FAM124B, HOXA10, F11R, GIMAP1, C1orf115, TCN2, ARHGEF15, MAP3K11, BCL6B, MFNG, ESAM, SHROOM4, NHSL2, DMTN, SMAD1, FAM43A,
TGFBRAP1, SLC29A1, KIAA1671, BEX4, MAPRE2, FAM78A, TSPAN14, MMRN2, ALDH1A2, HIP1R, CD93, TSPAN18, SOX7, CCNJL, DIPK1B, PRCP, KLHL4, RTL10, PPM1F, TAMALIN, ZSCAN16, PROCR, PRKCH, SH2B3, WWC3,
TRAF7, HOXA7, MEX3A, MYO5C, FLI1, RGS12, PDGFB, NRARP, CCDC88C, GIMAP8, NOS3, PURG, ARRB1, SPNS2, SOX18, INPP5D, PARVB, CAV1, SKAP2, MARCKSL1, CTTNBP2NL, TMEM88, CCM2L, DACH1, CALCRL,
GNAI2, PIR, IPO9, RASIP1, PBX2, HOXA2, HOXA11, SWAP70, IGF2BP1, ADCY4, SNCAIP, S1PR1, SEC14L1, VWF, LRRC70, VASH1, LATS2, NXN, DAPK1, L3MBTL3, TMCC3, BMP4, MYO6, PLCG1, CD109,
TM4SF1, HIP1, JCAD, EHD4, SPTLC2, ZCCHC3, ARHGAP31, THSD1, PRPSAP1, ST6GAL1, GFOD2, EFNB2, ARVCF, NYNRIN, RAPGEF1, WASF2, CASP6, SEMA6C, RGS3, HOXD8, GIMAP6, LRRC8C, NRROS, ICAM2, IPO11,
DYSF, SIPA1, BLMH, GRAP, ZNF608, MYRIP, USP48, CTCF, HOXD4, RGL2, ADAM15, EFEMP1, ELK3, ANP32A, GIMAP2, PIK3C2B, CPPED1, ST6GALNAC3, CNRIP1, ZNF618, ARHGAP17, CTNND1, ROBO4, PPP2R2A, MMRN1,
SOX4, EMCN, DCHS1, CYYR1, MAP4K2, MDFI, F2R, GNG11, EPHB2, CEP68, NBEAL2, WWTR1, TEK, TAOK2, TXNDC5, SH3BP5, EIF3FP3, VWFP1, EPHB4, DAB2IP, GMPR, RALB, ZMYND8, GPR143, DOCK6,
LPCAT2, PPP1R16B, KLHL13, EDN1, HOXA6, LYL1, FLT4, ALDH1A1, GATA2, CARD8, SLC45A3, KIF26A, RBMX, DCAF7, WSCD1, ADAMTS7P1, C1orf226, SH3TC1, LUZP1, SELENON, ECE1, MED12, TEAD2, BCR, CMIP,
CSNK2A2, CRACDL, C1QTNF5, FOXO1, HAUS4, FNBP1L, STX3, FKBP1A, ELMO1, PRR29, SMARCC2, MYEF2, HHIP, IL3RA, AC255361.1, FAM107B, LBR, ZNF496, MECOM, CLDN7, PTPRE, TRIM47, HSPG2, LDB2, HOXB7,
SH2D3C, CLEC1A, DOCK4, HYAL2, LHX6, BFSP1, UBE2R2, ELAPOR2, TMEM255B, CASP10, HLA-E, PLXNA2, CYP26A1, GBGT1, GALNT1, ADGRL4, TSPAN15, ACE, ABI3, PPP1R3B, RNASE1, ITPRID2, INKA1, TGM2, FBLIM1,
AGPAT5, CASP12, ISL1, APP, AC009336.19, ZC4H2, FRAT2, NOD1, SOX13, RP11-506K19.1, MYCT1, ASH2L, TLE2, THEM6, MERTK, NUP62, OSBP2, TECPR1, SEMA3F, HOXA5, THBS1, CAPN11, ORAI2, SCARF1, FAR2
